Relations of Homo sapiens SLC44A3 in curated interaction databases, through Pathway Commons

SLC44A3 interacts with ABHD5 (IntAct/BioGRID) [PMID 32296183]; FHL3 (IntAct/BioGRID) [PMID 25416956]; IMPA2 (IntAct/BioGRID) [PMID 32296183]; RNF181 (BioGRID) [PMID 33961781].